# IL8- and CXCR2-mediated signaling events

Organism: Mus musculus
Source: NCI-Nature Pathway Interaction Database, Enrichment Map gene sets
Note: members projected from human orthologs

Genes (33):
Pik3r6 Arrb1 Plcb1 Rac2 Gng2 Rab5a Dnm1 Dock2 Rab11a Pik3cg Pdpk1 Prkca Hck Rab7 Vasp Pld2 Fgr Ppp2ca Elmo1 Ppp2r1a Gnai2 Gna14 Arrb2 Prkcg Plcb2
Gna15 Lyn Prkcb Cbl Akt1 Cxcr2 Plcb3 Gnb1
